Organism: Mus musculus
Source: miEAA, GO Annotations indirect mature

microRNAs (30):
mmu-miR-466e-5p, mmu-miR-138-5p, mmu-miR-195a-5p, mmu-miR-503-5p, mmu-miR-1904, mmu-miR-466l-5p, mmu-miR-1187, mmu-miR-15a-5p, mmu-miR-429-3p, mmu-miR-324-3p, mmu-miR-344f-3p, mmu-miR-466d-5p, mmu-miR-340-5p, mmu-miR-329-3p, mmu-miR-466a-5p, mmu-miR-497a-5p, mmu-miR-210-3p, mmu-miR-449a-5p, mmu-miR-34a-5p, mmu-miR-466i-5p, mmu-miR-362-3p, mmu-miR-3098-3p, mmu-miR-211-5p, mmu-miR-3105-3p, mmu-miR-204-5p,
mmu-miR-466p-5p, mmu-miR-181a-5p, mmu-miR-466k, mmu-miR-124-3p, mmu-miR-16-5p

microRNA set: B cell lineage commitment (GO:0002326)
